Cell type: CD4 T cells, Peritoneum
Species: Homo sapiens
Database: singleCellBase
Papers: Single-cell dissection of intratumoral heterogeneity and lineage diversity in metastatic gastric adenocarcinoma
Tissue: Peritoneum

Markers, PMID 33398161 (3):
CD4, IL7R, CD40LG
